Cell type: Neutrophil progenitor cell, Fetal liver
Species: Homo sapiens
Database: CellMarker 2.0
Papers: Comparative analysis of cell lineage differentiation during hepatogenesis in humans and mice at the single-cell transcriptome level. Cell research 2020 (PMID 32690901)
Tissue: Fetal liver
Condition: normal

Marker genes (1):
- MPO (myeloperoxidase): experiment (PMID 32690901)
